septin ring organization
Gallus gallus, Gene Ontology annotations

Control of the formation, spatial distribution, and breakdown of the septin ring.

Identifier: GO:0031106
Synonyms: septin ring organisation
Parent terms: is a septin cytoskeleton organization
Aspect: biological process
Evidence codes: IBA biological aspect of ancestor

Genes annotated directly (2):
- ANLN (anillin actin binding protein): involved in, IBA
- RTKN (rhotekin): involved in, IBA
